Organism: Homo sapiens
Source: Harmonizome dataset GAD Gene-Disease Associations
Set type: disease
Association: gene-disease associations curated from genetic association studies
Measurement: genetic association by data aggregation from genome-wide association and other genetic association studies

Genes (12):
PTPN22, TNFAIP3, CCL5, HLA-DQB1, IFNG, TGFB1, CTLA4, CDK6, PRTN3, TNF, CCR5, IL10

Set: wegener's granulomatosis
An autoimmune disease that is a vasculitis that is located_in lung, located_in kidney, located_in skin resulting from an autoimmune attack by antineutrophil cytoplasmic antibodies against small and medium-size blood vessels. (Human Disease Ontology, DOID_12132)
